Organism: Homo sapiens
Source: Orphanet rare diseases and associated genes

Associated genes (2):
- H19 (H19 imprinted maternally expressed transcript): role in the phenotype, PMID:19675668
- IGF2 (insulin like growth factor 2): role in the phenotype, PMID:33236057

Disease: Silver-Russell syndrome due to an imprinting defect of 11p15
Identifier: ORPHA:231140
Parent terms: is a Silver-Russell syndrome
